# Teebi hypertelorism syndrome 1

Organism: Xenopus tropicalis
Source: Alliance of Genome Resources disease annotations
Evidence codes: IEA electronic annotation

A Teebi hypertelorism syndrome that has material basis in mutation in heterozygous mutation in the SPECC1L gene on chromosome 22q11.2 or heterozygous deletion at chromosome 22q11.2.

Associated genes (1):
- specc1l (sperm antigen with calponin homology and coiled-coil domains 1-like): implicated via orthology, IEA based on SPECC1L (Hsa), Specc1l (Mmu)

Identifier: DOID:0080698
Synonyms: autosomal dominant Opitz syndrome (ADOS); BBB syndrome; chromosome 22q11.2 deletion syndrome, Opitz phenotype; GBBB2; G SYNDROME; Hypospadias-Dysphagia Syndrome
Parent terms: is a autosomal dominant disease; is a Teebi hypertelorism syndrome
